catecholamine biosynthetic process
Danio rerio, Gene Ontology annotations

The chemical reactions and pathways resulting in the formation of any of a group of physiologically important biogenic amines that possess a catechol (3,4-dihydroxyphenyl) nucleus and are derivatives of 3,4-dihydroxyphenylethylamine.

Identifier: GO:0042423
Synonyms: catecholamine anabolism; catecholamine biosynthesis; catecholamine formation; catecholamine synthesis
Parent terms: is a catecholamine metabolic process; is a catechol-containing compound biosynthetic process; is a biogenic amine biosynthetic process
Child terms with annotated genes: dopamine biosynthetic process (2); epinephrine biosynthetic process (1); norepinephrine biosynthetic process (1)
Aspect: biological process
Evidence codes: IEA electronic annotation

Genes annotated directly (1):
- th2 (tyrosine hydroxylase 2): involved in, IEA

Further genes annotated to more specific terms (1):
tyr
